# Testosterone

Organism: Homo sapiens
Source: Harmonizome dataset HMDB Metabolites of Enzymes
Set type: metabolite
Association: protein-metabolite associations by manual literature curation
Measurement: association by literature curation

An androstanoid having 17beta-hydroxy and 3-oxo groups, together with unsaturation at C-4-C-5.. (Chemical Entities of Biological Interest Ontology, CHEBI_17347)

Genes (70):
HSD17B8 CYP2B6 SRD5A1 UGT2B11 UGT1A6 UGT1A9 SHBG SLC22A1 CYP2A6 CYP3A43 HSD17B2 CYP3A7 SLC22A4 CYP4Z1 UGT1A3 ABCB1 CYP1A2 HSD3B2 UGT1A5 AR CYP2C18 HSD17B6 CYP19A1 CYP2A7 CYP3A5
NPPB UGT1A8 SLC22A7 SRD5A3 CYP11A1 UGT2B17 UGT2A1 CYP2S1 MAOA SLC10A1 CYP2C9 UGT1A4 SLC22A3 CYP2A13 HSD3B1 CYP1A1 CYP3A4 CYP4B1 CYP1B1 CYP2C19 CYP4X1 HSD17B11 UGT1A7 UGT2B10 UGT2B28
UGT2B7 UGT2B4 CYP2J2 UGT1A10 SLCO1A2 AKR1C3 HSD17B3 UGT2B15 CYP2D6 CYP2C8 SULT1E1 CYP2E1 UGT1A1 UGT2A3 SRD5A2 ABCG2 CYP2F1 ALB AKR1D1 GSTA3

Link: http://www.hmdb.ca/metabolites/HMDB00234
